Organism: Homo sapiens
Source: ChEA3 tissue library, colon
Content: genes co-expressed with the factor in samples of this tissue

Co-expressed genes (300):
MRLN, CIROZ, SDAD1P2, CTC-543D15.1, ATP8B5P, ZNF285, AMER3, ENAM, C1orf146, PATE4, AGBL1, C4orf17, RP11-241F15.3, KRT18P59, SLC12A3, SEL1L2, KCNA7, VN2R3P, CDH12, RP11-681L4.2, NOPCHAP1, PDE11A, ADAM29, SSX6P, SLC22A25,
CRISP1, KCNMB3, FABP5P3, AKR1B15, RP11-126M14.1, CYLC2, RP11-400G3.3, TPTE, RP5-828K20.1, RNF222, RP11-567G24.1, PRUNE1P1, RP11-346I3.2, RPS5P7, MCHR2, INTS4P1, VWC2, CNTNAP4, RP11-350D17.3, NTRK3, CFAP221, ZNF72BP, RP11-64C12.3, RP11-429O2.1, ZNF234,
TECRL, CACNB4, ZNF93, AC008072.1, LRRC2, RP11-510I21.1, BPIFC, ZP2, GTF2IP11, PRSS55, DEFB108D, EPPIN, A2ML1, KIR3DX1, SLC30A8, RP11-465I4.3, AC000367.1, ANKRD20A3P, KIF6, GRM6, RP13-177J6.4, GALR1, RP11-81H14.3, A4GNT, ELSPBP1,
OR9N1P, TMPRSS11B, TMEM232, APOL4, KRTAP24-1, EFL1P2, GOLGA8G, RGSL1, LRRC72, RP11-1166P10.6, AMD1P4, GRK7, SNX31, RP11-574M7.1, PLEKHD1, HECW1, RP11-77H9.1, PRAMEF31P, AC097533.1, CFAP251, RP11-589F4.2, OPRM1, DELEC1, ACTG1P9, AC005281.1,
TPTE2P2, TERB1, DPPA5P1, AC110754.3, MAS1, EFCAB3, RPL7P46, C2orf81, CTCFL, ANKRD20A19P, LINC02898, MACROD2, POTEB, KRT18P61, MAGI2, RP11-486M3.2, ZNF471, RPL29P25, CREG2, RP11-68D16.1, SEC14L3, C2orf92, RP11-307I2.1, ZNF780A, SLITRK5,
JAKMIP2, UNC13C, OPALIN, LARP4P, METTL6, CLUHP8, TOGARAM2, GCNT1P4, OR4K1, GADL1, CTB-179I1.1, TACC1P1, LDHAL6A, PCDHA9, LDHAL6CP, MAGEB10, UNC80, CA14, CYP46A1, CTD-2311M21.2, ZNF382, ZDHHC15, RP11-362F19.2, CNTN6, RD3,
TSPYL3, MTND1P3, ARIH2P1, SLC1A6, WBP11P1, TMEM247, FRRS1L, SIGLEC15, PDILT, TOX4P1, ZFP82, SCRG1, ERVW-1, VWA5B1, RP11-4M23.7, CERS3, RP11-170L3.6, MDS2, BNIP3P32, RPL30P11, AC092106.2, SLC19A4P, NIFKP4, CTD-2554C21.2, SPAM1,
RDH16, KCNV1, MROH9, FGF13, ZNF99, OLAH, ZNF333, SLC4A5, MGAT4EP, ATG4AP1, TPTEP1, GTF2IP7, VN1R76P, GVQW1, L3MBTL4, RP11-769N22.2, RP5-1158E12.2, ZAN, CYCTP, GRM7, CHIAP2, RP11-533K11.1, UGT2A3P7, RP11-432M8.15, AP003068.18,
RPS4XP5, RP11-296C13.1, STK33, HTRA4, MRPL2P1, HSPE1P10, HSPD1P8, RP11-1113C11.2, ZIK1P1, CCDC169, PKD1L2, TPH2, RP11-58A17.2, USHBP1, OR8K1, RP11-37J13.1, CDC20B, ST8SIA5, ATP5F1AP10, LINC00933, PCDHA10, ZNF542P, CFAP74, CTC-457E21.10, LCLAT1,
OR7D4, RP11-9J18.1, SPATA6L, AOX2P, ANKRD30BP2, Z95704.3, RP11-231P20.2, RP11-289I10.3, AP000949.1, EFCAB6, CUBNP1, DRC3, RPS4XP8, UNC5D, TMEM213, MCF2L2, GUCY2F, RP11-462B18.1, OR10J3, AP002962.1, PIWIL3, RP11-710N8.3, TRMT9B, ZNF470, TIGD1,
AC008132.13, CNBD1, RP11-762H8.2, MTND6P9, RP11-497J7.1, ZNF726, RP11-1081L13.5, RP11-586E1.1, C8orf34, VENTXP4, HNRNPA1P54, TRAPPC3L, ZNF626, SLIRP-OT1, DRC7, SLC4A8, ZNF813, RGPD4, RP13-213K19.1, DYNAP, PPP5D1P, NDUFA5P6, CLLU1, USH2A, FAM47E,
KLRD1, RP11-48B3.2, AL023806.1, OR5BS1, PINLYP, MYO16, YWHAQP5, PPIAL4G, ANKRD30A, CYP4F8, ATP5MC1P6, RP11-642E20.2, LINC03043, DOCK8-AS1, CFAP107, RP11-734E19.1, HTN1, CCDC122, CNTNAP3P1, SPTLC3, RP11-235P11.1, PUS7L, AC007040.11, MYL10, FAM153B

Transcription factor: ZNF578 (zinc finger protein 578)
